GO term: ubiquinone binding
Species: Xenopus tropicalis
Database: Gene Ontology annotations
Description: Binding to ubiquinone, a quinone derivative with a tail of isoprene units.
Identifier: GO:0048039
Synonyms: coenzyme Q binding
Parent terms: is a quinone binding
Aspect: molecular function
Evidence codes: IBA biological aspect of ancestor; IEA electronic annotation; ISS sequence or structural similarity

Genes annotated directly (5):
- coq10a (coenzyme Q10A): enables, IEA
- coq10b (coenzyme Q10B): enables, IEA
- mt-nd4: enables, IBA
- sdhb (succinate dehydrogenase complex subunit B, iron sulfur (Ip)): enables, ISS
- sdhd (succinate dehydrogenase complex subunit D, integral membrane protein): enables, ISS; IBA
